Gene list: water-soluble vitamin biosynthetic process
Species: Homo sapiens
Database: Harmonizome dataset GO Biological Process Annotations 2015
Description: The chemical reactions and pathways resulting in the formation of any of a diverse group of vitamins that are soluble in water. (Gene Ontology, GO_0042364)
Link: http://amigo.geneontology.org/amigo/term/GO:0042364
Set type: biological process

Genes (8):
- RFK (riboflavin kinase)
- PNPO (pyridoxamine 5'-phosphate oxidase)
- MMAB (metabolism of cobalamin associated B)
- RGN (regucalcin)
- AKR1A1 (aldo-keto reductase family 1 member A1)
- MMAA (metabolism of cobalamin associated A)
- PSAT1 (phosphoserine aminotransferase 1)
- MMACHC (metabolism of cobalamin associated C)
